Organism: Homo sapiens
Source: DSigDB
Evidence: text mining of abstracts

Genes named with it (1):
- PR@: PMID 20023987, 21330538, 23078525, 23939837, 22066577, 23616205

Compound: SAMARIUM
